limb joint primordium
Mus musculus, Alliance of Genome Resources curated wild-type expression

Identifier: EMAPA:32699
Parent terms: is a skeletal joint primordium; part of limb mesenchyme
Child terms with annotated genes: forelimb joint primordium (27); hindlimb joint primordium (51)
Aspect: anatomical structure

Genes expressed here (3):
- Dcx (doublecortin): (TS22, immunohistochemistry) PMID:21162077
- Skil (SKI-like proto-oncogene): (TS22, RNA in situ) PMID:8834472
- Tpi1 (triosephosphate isomerase 1): (TS22, RNA in situ) PMID:17626619

Further genes annotated to more specific terms (65):
Acan, Adamts15, Arsi, Arsj, Bin1, Cd44, Chrd, Cilp, Cilp2, Col1a1, Col22a1, Col2a1, Comp, Dkk3, Dpt, Egr1, Enpp2, Erg, Fgf18, Gdf5, Gdf6, Gli1, Gli2, Gsc, Hoxa11,
Hoxc10, Hoxd9, Igf1, Igf1r, Igfbp2, Igfbp3, Laptm5, Lmx1b, Lox, Matn1, Mink1, Mmp14, Nfatc1, Nherf1, Osmr, Osr1, Osr2, Pax1, Pax3, Ptn, Rarg, Rgs5, Robo1, Rspo2, Rtl3,
Scx, Selenop, Sfrp2, Snorc, Socs2, Stc1, Sulf1, Sulf2, Tgfbi, Thbs2, Timp2, Tnc, Trps1, Tspan15, Wnt9a
